# male sterile (part 2 of 2)

Organism: Drosophila melanogaster
Source: FlyBase phenotype annotations (phenotypic class, or the anatomical structure affected)
Aspect: phenotypic class

A phenotype that is the inability of males to produce fertilized eggs as a result of mating.

Genes whose perturbation gives this phenotype, continued:
- ms(2)35Bj (male sterile (2) 35Bj): ms(2)35Bj<Z1683>
- ms(2)35Ci: ms(2)35Ci<02316> (recessive); ms(2)35Ci<02316> (recessive) PMID:10471706
- ms(2)35Dj: ms(2)35Dj<Z4096>; ms(2)35Dj<Z5373>
- ms(2)35Eb: ms(2)35Eb<z3860> (recessive) PMID:15020468
- ms(2)38C: ms(2)38C<1> (recessive) PMID:17246120
- ms(2)3R: ms(2)3R<1> (recessive) PMID:4622314
- ms(2)46Cc: ms(2)46Cc<990> PMID:8056304
- ms(2)73d: ms(2)73d<1> (recessive) PMID:6790335
- ms(2)985: ms(2)985<985> (recessive) PMID:1576968
- ms(2)A1 (ms(2)A1): ms(2)A1<8-854> (recessive) PMID:4363796; ms(2)A1<1-229> (recessive) PMID:4363796
- ms(2)A10: ms(2)A10<7-1102> (recessive) PMID:4363796; ms(2)A10<8-854> (recessive) PMID:4363796
- ms(2)A11: ms(2)A11<7-1110> (recessive) PMID:4363796
- ms(2)A12: ms(2)A12<9-190> (recessive) PMID:4363796; ms(2)A12<9-148> (recessive) PMID:4363796; ms(2)A12<8-288> (recessive) PMID:4363796; 2 more
- ms(2)A2: ms(2)A2<6-797> (recessive) PMID:4363796
- ms(2)A3: ms(2)A3<7-177> (recessive) PMID:4363796
- ms(2)A4 (ms(2)A4): ms(2)A4<7-249> (recessive) PMID:4363796
- ms(2)A5: ms(2)A5<7-377> (recessive) PMID:4363796
- ms(2)A6: ms(2)A6<7-630> (recessive) PMID:4363796
- ms(2)A7: ms(2)A7<7-750> (recessive) PMID:4363796
- ms(2)A8: ms(2)A8<7-755> (recessive) PMID:4363796
- ms(2)A9: ms(2)A9<7-768> (recessive) PMID:4363796
- ms(2)C32: ms(2)C32<C32> (recessive) PMID:8776866
- ms(2)E10: ms(2)E10<1> (recessive)
- ms(2)E11: ms(2)E11<1> (recessive)
- ms(2)E12: ms(2)E12<1> (recessive)
- ms(2)E3: ms(2)E3<1> (recessive)
- ms(2)E4: ms(2)E4<1> (recessive)
- ms(2)E5: ms(2)E5<1> (recessive)
- ms(2)E6: ms(2)E6<1> (recessive)
- ms(2)E7: ms(2)E7<1> (recessive)
- ms(2)E8: ms(2)E8<1> (recessive)
- ms(2)E9: ms(2)E9<1> (recessive)
- ms(2)Fra-1: ms(2)Fra-1<Fra-1> PMID:18405358
- ms(2)Fra-15: ms(2)Fra-15<Fra-15> PMID:18405358
- ms(2)Fra-38: ms(2)Fra-38<Fra-38> PMID:18405358
- ms(2)Fra-39: ms(2)Fra-39<Fra-39> PMID:18405358
- ms(2)Fra-4: ms(2)Fra-4<Fra-4> PMID:18405358
- Ms(2)M: Ms(2)M<1> (dominant)
- ms(2)RK2: ms(2)RK2<2> (recessive) PMID:2199063
- ms(2)Z0738: ms(2)Z0738<Z0738> PMID:15166148
- ms(2)Z2181: ms(2)Z2181<Z2181> PMID:15166148
- ms(3)04202: ms(3)04202<04202> PMID:11707517; ms(3)04202<04202> (recessive) PMID:10471706
- ms(3)10R: ms(3)10R<1> (recessive) PMID:4210598
- ms(3)1100A: ms(3)1100A<1>
- ms(3)2033: ms(3)2033<2033> PMID:9788872
- ms(3)303: ms(3)303<1> (recessive)
- ms(3)72D: ms(3)72D<03957> (recessive) PMID:10471706
- ms(3)76Ba: ms(3)76Ba<Z3367> PMID:23409089; ms(3)76Ba<Z3156> PMID:23409089
- ms(3)76Cc: ms(3)76Cc<Z1193> PMID:23409089; ms(3)76Cc<Z5464> PMID:23409089; ms(3)76Cc<Z4217> PMID:23409089
- ms(3)85D: ms(3)85D<03565> (recessive) PMID:10471706
- ms(3)85E: ms(3)85E<1>
- ms(3)98B: ms(3)98B<06302> (recessive) PMID:10471706
- ms(3)A1: ms(3)A1<1-320> (recessive) PMID:4363796; ms(3)A1<1-256> (recessive) PMID:4363796
- ms(3)A2: ms(3)A2<7-886> (recessive) PMID:4363796
- ms(3)A3: ms(3)A3<8-654> (recessive) PMID:4363796
- ms(3)A4: ms(3)A4<8-683> (recessive) PMID:4363796
- ms(3)A5: ms(3)A5<8-920> (recessive) PMID:4363796
- ms(3)A6: ms(3)A6<8-1118> (recessive) PMID:4363796
- ms(3)A81: ms(3)A81<A81> (recessive) PMID:8776866
- ms(3)C131: ms(3)C131<C131> (recessive) PMID:8776866
- ms(3)CB27: ms(3)CB27<CB27> (recessive) PMID:28305958
- ms(3)D120: ms(3)D120<D120> (recessive) PMID:8776866
- ms(3)D185: ms(3)D185<D185> (recessive) PMID:8776866
- ms(3)HO5A: ms(3)HO5A<1> (recessive)
- ms(3)HO5B: ms(3)HO5B<1> (recessive)
- ms(3)nc14: ms(3)nc14<1>
- ms(3)neo4 (ms(3)neo4): ms(3)neo4<1> PMID:1849859
- ms(3)neo5: ms(3)neo5<1> PMID:1849859
- ms(3)neo6: ms(3)neo6<1> PMID:1849859
- ms(3)P115: ms(3)P115<P115> (recessive) PMID:9891305; ms(3)P115<P115>
- ms(3)P122: ms(3)P122<P122> (recessive) PMID:9891305; ms(3)P122<P122>
- ms(3)P50: ms(3)P50<P50> (recessive) PMID:9891305; ms(3)P50<P50>
- ms(3)ry5: ms(3)ry5<1> PMID:1849859
- ms(3)S125011b: ms(3)S125011b<S125011b> (heat sensitive)
- ms(3)Z1190: ms(3)Z1190<Z1190> PMID:18405358
- ms(3)Z2203: ms(3)Z2203<Z2203> PMID:18405358
- ms(3)Z2420: ms(3)Z2420<Z2420> PMID:15166148
- ms(3)Z2995: ms(3)Z2995<Z2995> PMID:15166148
- ms(3)Z3-5231: ms(3)Z3-5231<Z3-5231> PMID:18405358
- ms(3)Z3741: ms(3)Z3741<Z6027> PMID:18405358; ms(3)Z3741<Z3741> PMID:18405358
- ms(3)Z4934: ms(3)Z4934<Z4934> PMID:15166148
- ms(3)Z5802: ms(3)Z5802<Z5802> PMID:18405358
- ms59I-26A: ms59I-26A<P>
- Mst27D: Mst27D<cc1-4> PMID:37428798
- Mst77F: Mst77F<Δ2> PMID:27810970; Mst77F<Δ3> PMID:27810970; Mst77F<KO> PMID:37149634; 1 more
- mt:CoI: mt:CoI<R301S> PMID:18653897; mt:CoI<R301S> PMID:24614071; mt:CoI<R301Q> PMID:18653897; 1 more
- mt:Cyt-b: mt:Cyt-b<Brownsville> (maternal effect) PMID:21407254
- mtb: mtb<1>
- mtsh: mtsh<Z2-3484> (recessive) PMID:20491580; mtsh<55201-3> (recessive) PMID:20491580; mtsh<Z2-2620> (recessive) PMID:20491580; 1 more
- mxc: mxc<G46> PMID:12454071; mxc<G46> (recessive) PMID:9691040
- Myc: Myc<G0139>
- Myt1: Myt1<1> (recessive) PMID:27170181
- Naa20A: Naa20A<FRT> (germline clone) PMID:37872135
- nAChRbeta1 (nicotinic Acetylcholine Receptor beta1): nAChRβ1<Δex5> PMID:34849910
- nclb: nclb<EY10712> PMID:21752937
- ND-B17: ND-B17<BG02008>
- neb: neb<k00802> PMID:7789767; neb<24-O> (recessive) PMID:9230081; neb<k06334> (recessive) PMID:9152020
- nej (nejire): nej<G0350>
- Nep4: Nep4<mNG> (recessive) PMID:41274942
- nht: nht<Z5347> (recessive)
- nkg: nkg<3915> (recessive) PMID:9550716
- Nle: Nle<k13714> PMID:9857191
- noi: noi<12> (recessive) PMID:9528755; noi<2> (recessive) PMID:9528755; noi<1> (recessive) PMID:9528755
- Nop60B: Nop60B<mM176> PMID:12645924; Nop60B<DL4> PMID:12645924
- nsr: nsr<null> (recessive) PMID:21203494
- ntc: ntc<ms771> PMID:20392747
- Ntl: Ntl<181B> PMID:21298005; Ntl<25B> PMID:21298005; Ntl<144A> PMID:21298005; 5 more
- Nup154: Nup154<tlp1> (recessive); Nup154<tlp1> (recessive) PMID:9732281; Nup154<RV12> (recessive) PMID:10511559; 5 more
- Orc1: Orc1<hs.PA> PMID:10228158
- osk: osk<8> (maternal effect) PMID:2119289; osk<9> (maternal effect) PMID:2119289; osk<6> (maternal effect) PMID:2119289
- ot: ot<1> (recessive)
- otu: otu<1>
- ovi (ovioculus): ovi<1> (recessive)
- ox: ox<1> (recessive) PMID:11102369; ox<1> (recessive) PMID:10471706
- pAbp: pAbp<EP310> PMID:19631203
- pag (parva germina): pag<S026332> PMID:15704116
- Pal1 (Peptidyl-alpha-hydroxyglycine-alpha-amidating lyase 1): Pal1<2>; Pal1<ta-1>
- PAPLA1: PAPLA1<KO> PMID:25002678
- park (parkin): park<25> PMID:25963948; park<c00062> PMID:25963948; park<unspecified> PMID:15073152; 2 more
- pat: pat<1> (recessive)
- pbl: pbl<Z4836> PMID:16431372
- Pde1c: Pde1c<c04487> (recessive) PMID:20551439
- pea: pea<1>
- pelo: pelo<R32> PMID:24722736; pelo<1> (recessive) PMID:10471706
- Pen: Pen<D14> (recessive) PMID:12019231
- Pex10: Pex10<7> PMID:19933170; Pex10<10> PMID:19933170
- Pex12: Pex12<f01300> PMID:19933170
- Pex16: Pex16<1> PMID:21826223
- Pex2: Pex2<HP35039> PMID:19933170
- Pfas (Phosphoribosylformylglycinamidine synthase): Pfas<6> (recessive) PMID:2803228; Pfas<3> (recessive) PMID:2803228; Pfas<5> (recessive) PMID:2803228
- Phb1: Phb1<15> PMID:3118145; Phb1<6> PMID:3118145
- pi: pi<1>
- Pif1A: Pif1A<1> PMID:30741974; Pif1A<Z3-5009>
- Pink1: Pink1<unspecified> PMID:16672980; Pink1<B9> PMID:25145627; Pink1<B9> PMID:22242018; 2 more
- piwi: piwi<1> PMID:9199372; piwi<1> (recessive) PMID:10631171
- Pkd2: Pkd2<1> PMID:30080851; Pkd2<1> PMID:26924047; Pkd2<1> PMID:21625494
- Pkn: Pkn<k06808> (recessive)
- Pngl: Pngl<ex20> PMID:20479940
- poe: poe<03420> PMID:8846899; poe<1> PMID:8846899; poe<01659> (recessive) PMID:10471706; 4 more
- Polr2A: Polr2A<42con.FLAG> PMID:30765194
- pop: pop<1> (recessive)
- Pop1: Pop1<G0312>
- porin: porin<A2> PMID:20949033; porin<Rev8> (recessive) PMID:20110367
- Poxn: Poxn<ΔM22-B5> PMID:12421707
- prd: prd<4> PMID:10725377
- pros (prospero): pros<V79> (recessive) PMID:11486507; pros<V61> (recessive) PMID:11486507; pros<V13> (recessive) PMID:11486507; 2 more
- Prosalpha4T1: Prosα4T1<SK2> PMID:29051389; Prosα4T1<SK13> PMID:29051389; Prosα4T1<SK11> PMID:29051389
- Prosalpha6T: Prosα6T<1> (recessive) PMID:17728345
- PSMG1: PSMG1<f01807> PMID:30679029
- pt: pt<1>
- pubescent: pubescent<1>
- puf: puf<A459> PMID:24173801
- pxl: pxl<1>
- qm: qm<57> (recessive) PMID:9611212
- Rab30: Rab30<Gal4-KO> PMID:33666175
- Rae1: Rae1<Z5584> (recessive) PMID:23788425
- Rala: Rala<EE1> PMID:17179082
- Rb97D: Rb97D<2> (recessive) PMID:8939821; Rb97D<1> (recessive) PMID:10471706; Rb97D<1> (recessive) PMID:8939821; 1 more
- Rcd7: Rcd7<Z2196> PMID:23409089; Rcd7<Z0002> PMID:23409089
- rdb: rdb<1>
- Rdl: Rdl<UAS.cLa> PMID:18093529
- rdt: rdt<1>
- ref(2)P: ref(2)P<od2> PMID:11361347; ref(2)P<od3> PMID:24157867; ref(2)P<od3> PMID:8316210; 3 more
- reticulated: reticulated<1> (recessive)
- rgt: rgt<1>
- rho-7 (rhomboid-7): rho-7<pΔ1> PMID:16713954; rho-7<CB-0229-3> PMID:16713954
- Rm62: Rm62<CB02119> PMID:17194782
- rn (rotund): rn<13-1> (recessive); rn<89300-2> (recessive); rn<920017> (recessive); 4 more
- Roc1b: Roc1b<dc3> PMID:22359584; Roc1b<dc3> PMID:15331761
- Root: Root<66> PMID:26483560
- rp: rp<1>
- RpL36 (Ribosomal protein L36): RpL36<G0471>
- Rpp30 (RNaseP protein p30): Rpp30<18.2> PMID:23450845
- RpS27A: RpS27A<mfs31> (heat sensitive)
- RpS3: RpS3<prv9> PMID:9539436
- Rsbp15: Rsbp15<ΔPKA> PMID:31281031; Rsbp15<KO> PMID:31281031
- Rsph1: Rsph1<Δ290> PMID:31281031
- Rsph3: Rsph3<Δ3-5> PMID:31281031
- Rsph4a: Rsph4a<Δ409> PMID:31281031
- Rsph9 (Radial spoke head protein 9): Rsph9<Δ235> PMID:31281031
- rst: rst<1>
- rt: rt<1>; rt<W>
- rta (reduced tarsi): rta<1>
- Rtca: Rtca<Δ> PMID:25961792
- run: run<17-44>; run<19>; run<18>
- rux: rux<9> PMID:8020092; rux<1>; rux<8> PMID:9000053; 2 more
- S-Lap1: S-Lap1<Δ7> (recessive) PMID:30802236
- S-Lap2: S-Lap2<MI14597> (recessive) PMID:30802236
- S-Lap3: S-Lap3<MB01319> (recessive) PMID:30802236
- S-Lap5 (Sperm-Leucylaminopeptidase 5): S-Lap5<Δ14> (recessive) PMID:30802236
- sa: sa<2> (recessive) PMID:8620860; sa<1> (recessive) PMID:8620860
- sac: sac<MB11257> PMID:34822845
- SAK: SAK<c06612> PMID:16326102
- salto: salto<1> PMID:30601696
- sam: sam<2> PMID:6437898; sam<1> PMID:6437898
- sbr: sbr<17>
- sc: sc<260-27> PMID:17247082; sc<260-29> PMID:17247082; sc<260-29>; 3 more
- SCaMC: SCaMC<Z3-2147> (recessive) PMID:30080851
- scat: scat<1> (recessive) PMID:10471706; scat<1> (recessive) PMID:9550716; scat<1> PMID:27481842; 3 more
- scny: scny<d06513> (recessive); scny<roo> PMID:19217892
- sct: sct<1>
- sd: sd<s>
- sdl: sdl<02245> (recessive) PMID:10471706; sdl<05090a> (recessive) PMID:10471706
- sge (shifted genitals): sge<1> (recessive)
- Shc (SHC-adaptor protein): Shc<111-40> (recessive)
- shk: shk<07735> (recessive) PMID:9335599; shk<07735> (recessive) PMID:10471706
- shm (short macros): shm<1>
- shop: shop<C15> PMID:30158546
- shps: shps<1> (recessive); shps<1> (recessive) PMID:29158336
- shu: shu<1> (recessive) PMID:10978289; shu<2> (recessive) PMID:10978289; shu<unspecified> PMID:10978289; 2 more
- shv (shriveled): shv<1> PMID:27191715
- sif: sif<98.1> (recessive) PMID:8999801
- sim: sim<J1-47> (recessive) PMID:12221007
- sina: sina<1>; sina<2> PMID:2146028; sina<3> PMID:2146028
- sirio: sirio<1006> PMID:12723704
- siw (side wings): siw<1> (recessive)
- sld: sld<pta>
- slmo (slowmo): slmo<c682> (recessive) PMID:14673704
- sm: sm<3> (recessive) PMID:9178010
- small-narrow: small-narrow<1>
- smaller-eye: smaller-eye<1>
- Smg5 (Smg5 nonsense mediated mRNA decay factor): Smg5<34Eb-2> PMID:12591244
- snky: snky<1> PMID:9133429; snky<1> (recessive) PMID:17092953; snky<2> (recessive) PMID:9630751
- snowballs (snowballs): snowballs<1>
- snRNA:U7: snRNA:U7<9> (recessive) PMID:16495235; snRNA:U7<14> (recessive) PMID:16495235; snRNA:U7<1> (recessive) PMID:16495235; 3 more
- Sod1: Sod1<n1> (recessive) PMID:9809435; Sod1<n1> PMID:8289809
- soti: soti<sik> (recessive) PMID:20643358; soti<d01837-f02605> PMID:18434411
- spag4 (sperm-associated antigen 4): spag4<6> (recessive); spag4<1> (recessive); spag4<6> PMID:20647369
- spd-2 (spindle defective 2): spd-2<Cdk20A.Ubi> PMID:38233576; spd-2<Ubi.cWa> PMID:38233576; spd-2<z3-5711> (recessive) PMID:18291647; 2 more
- Splotched: Splotched<1>
- splw: splw<1> (recessive); splw<2>
- Spread-d: Spread-d<1>
- sprw (spread wings): sprw<1>
- SRPK: SRPK<129-09> PMID:22854045
- ss: ss<a52g>
- ssp3 (short spindle 3): ssp3<M2> PMID:32527956; ssp3<M3> PMID:32527956; ssp3<CR00740-TG4.0> PMID:32527956; 1 more
- stai: stai<KO> PMID:22808215
- stau: stau<2> (maternal effect) PMID:2119289; stau<1> (maternal effect) PMID:2119289
- std: std<1> (heat sensitive)
- stet: stet<z3-0369> PMID:12223409; stet<z3-4806> PMID:12223409; stet<z3-2244> PMID:12223409; 3 more
- stg: stg<hs.PE2> PMID:2199063
- sti: sti<5> PMID:15240570
- sto: sto<1> (recessive)
- stp: stp<1>
- stt: stt<2>; stt<1>
- Su(dpp)YE12: Su(dpp)YE12<YE12> PMID:15972466
- su(Hw): su(Hw)<5> PMID:2462523; su(Hw)<6> PMID:2462523
- su(sable): su(sable)<57> (recessive, cold sensitive) PMID:2503417; su(sable)<63> (recessive, cold sensitive) PMID:2503417; su(sable)<60> (recessive, cold sensitive) PMID:2503417; 11 more
- su(sc)r: su(sc)r<u1> PMID:1334026
- Su(var)3-3: Su(var)3-3<ΔN> (recessive) PMID:17462898
- Su(var)3-5: Su(var)3-5<1> (recessive)
- Su(z)6: Su(z)6<1> PMID:4217331
- sub: sub<Dub> PMID:8005447
- sx: sx<1>
- Sxl: Sxl<FL.Hsp83> PMID:10082569
- Sy: Sy<1>
- syndrome: syndrome<1>
- Syx13: Syx13<ff16> (recessive) PMID:11732848
- t-Grip84: t-Grip84<MB07394> (recessive) PMID:34660584; t-Grip84<MI12921> (recessive) PMID:34660584
- Taz: Taz<Δ161> PMID:34506510; Taz<Δ883> PMID:19700766; Taz<889> PMID:40378955; 1 more
- tbrd-1: tbrd-1<1> PMID:23213453; tbrd-1<2> PMID:25652540
- tbrd-2: tbrd-2<HR1> PMID:25652540
- te: te<1> (recessive)
- Tehao: tho<1> (recessive) PMID:9550716; tho<1> (recessive) PMID:10471706
- TER94 (Transitional endoplasmic reticulum 94): TER94<Z2-4714>
- Tfb5: Tfb5<SH1279> PMID:22865882
- Theg: Theg<MB01798> PMID:30679029
- thoc5: thoc5<e00906> (recessive) PMID:21828100
- tilB: tilB<1> PMID:20215474; tilB<2> PMID:20215474; tilB<1> (recessive) PMID:10934246; 1 more
- tj: tj<PL3> PMID:1783295
- tmx: tmx<1> (recessive)
- tnt: tnt<1>
- tny (thorny): tny<1>
- tomb: tomb<GS12862> PMID:17360778
- ton: ton<1> (recessive)
- topi: topi<Z3-2139> PMID:15084455; topi<Z3-3767> PMID:15084455; topi<Z3-0707> PMID:15084455
- Topors: Topors<Z1837> PMID:21900273
- Torsin: Torsin<KO13> PMID:22022556; Torsin<KO78> PMID:22022556
- tous: tous<MB01614> PMID:34822845
- tra (transformer): tra<F.K-IN> (somatic clone - tissue specific) PMID:39138201
- tra2: tra2<Δ264-226> PMID:8722783; tra2<Δ264> PMID:8722783; tra2<ts1> PMID:2120049; 5 more
- trabl::Dsim\trabl: trabl::Dsim\trabl<simZNF> PMID:39772737
- Tre1: Tre1<sctt> (maternal effect, recessive) PMID:12242239
- Trf: Trf<s10> (recessive); Trf<2> (recessive) PMID:8429912; Trf<s11> (recessive); 2 more
- tRNA:Leu-CAA-1-1: tRNA:Leu-CAA-1-1<amber> PMID:2174393
- tRNA:Tyr-GTA-1-3: tRNA:Tyr-GTA-1-3<DtT.Su+> PMID:2505255
- Trxr1: Trxr1<G0481>
- tsr: tsr<2> PMID:11175754
- Tssk (Testis-specific serine/threonine kinase): Tssk<KO> PMID:37149634
- ttm2: ttm2<C205> PMID:25380037
- tud: tud<1> (maternal effect, recessive) PMID:10725377; tud<4> (maternal effect) PMID:2119289; tud<3> (maternal effect) PMID:2119289; 2 more
- tut: tut<1> PMID:25412508
- twe: twe<1> (recessive) PMID:10471707; twe<k08310> (recessive); twe<1> (recessive) PMID:1286615; 8 more
- twt: twt<1>
- Ubi-p63E: Ubi-p63E<Z3-2534> PMID:23884444; Ubi-p63E<Z3-4216> PMID:23884444; Ubi-p63E<EY07341> PMID:23884444; 3 more
- Ulp1 (Ulp1): Ulp1<G0026>
- upd1: upd1<GMR.PB> PMID:14668372
- upd3: upd3<d232a> (progressive) PMID:25245869
- Upf2: Upf2<C52> PMID:22740637; Upf2<2-8A> PMID:22740637; Upf2<4-5F> PMID:22740637
- ups (upright scutellars): ups<1> (recessive)
- Usp14: Usp14<f00779> PMID:25806519; Usp14<Δ32> PMID:31974276; Usp14<f00779> PMID:31974276
- v: v<M-13> PMID:1628810; v<512> PMID:7713422; v<M-5> PMID:1628810; 12 more
- vao: vao<1>
- vg: vg<77a4> (recessive); vg<85d1> (recessive); vg<83b24> (recessive); 49 more
- VhaPPA1-2: VhaPPA1-2<A144>
- vib: vib<Z3934>
- vls: vls<2> (maternal effect) PMID:2119289; vls<1> (maternal effect) PMID:2119289
- Vmat: Vmat<Δ14> PMID:19033154; Vmat<SH0459> (recessive) PMID:19033154
- vn: vn<γ6> PMID:8806825
- vret: vret<39> PMID:21831924; vret<49> PMID:21831924; vret<70> PMID:21831924; 5 more
- Vrp1 (Verprolin 1): Vrp1<KO> PMID:21652648
- Vtld: Vtld<Z0796> PMID:23409089; Vtld<Z2365> PMID:23409089
- wam (wampa): wam<Δ1> PMID:32387369; wam<Δ2> PMID:32387369; wam<KO> PMID:32387369
- Wdr92 (WD repeat domain 92): Wdr92<X2> PMID:29743191
- WDY: WDY<C104> PMID:38216628; WDY<F8> PMID:38216628; WDY<C3> PMID:38216628
- wgv: wgv<1>
- wnd: wnd<Z2269> PMID:23409089; wnd<Z5800> PMID:23409089; wnd<Z2013> PMID:23409089
- Wnt2: Wnt2<unspecified> PMID:11717401; Wnt2<L> (recessive) PMID:9553045; Wnt2<O> (recessive) PMID:9553045; 9 more
- wp: wp<D>
- wrl: wrl<1> (recessive) PMID:2127579; wrl<1> (recessive); wrl<rv3> (dominant); 2 more
- wst: wst<kn108> (recessive) PMID:21670549
- wts: wts<e53-2> PMID:7743921; wts<100Aa-10> PMID:7743921
- wuho: wuho<7> PMID:16762337
- wx: wx<1>
- xmas (xmas): xmas<p> PMID:8878687
- y: y<2U1-1>
- YME1L: YME1L<del> PMID:26160069
- Zmynd10: Zmynd10<EY10866> PMID:23891471
- zpg: zpg<z-2533> PMID:11973283; zpg<z-5352> PMID:11973283; zpg<z-2679> PMID:11973283; 3 more
- Zw10: Zw10<7> PMID:4373306; Zw10<8> PMID:4373306; Zw10<9> PMID:4373306; 12 more
- βTub60D::βTub85D: βTub60D::βTub85D<star> PMID:7705629

Identifier: FBcv:0000370
Parent terms: is a sterile
